# focal dermal hypoplasia

Organism: Xenopus tropicalis
Source: Alliance of Genome Resources disease annotations
Evidence codes: IEA electronic annotation

A syndrome characterized at birth by streaks of very thin skin (dermal hypoplasia), cutis aplasia, and telangiectases, and has material basis in heterozygous mutation in the PORCN gene on chromosome Xp11.23.

Associated genes (1):
- porcn (porcupine O-acyltransferase): implicated via orthology, IEA based on PORCN (Hsa), Porcn (Mmu)

Identifier: DOID:2120
Synonyms: DHOF; FDH; focal dermal hypoplasias; FODH; Goltz's syndrome; Goltz-Gorlin syndrome
Parent terms: is a X-linked dominant disease; is a dysostosis; is a ectodermal dysplasia
